hepatitis
Homo sapiens, Harmonizome dataset GWASdb SNP-Phenotype Associations

Link: http://jjwanglab.org/gwasdb/gwasdb2/gwasdb2/go_trait/HP:0012115
Set type: phenotype
Association: gene-phenotype associations by manual GWAS curation
Measurement: genetic association by data aggregation from genome-wide association and other genetic association studies

Genes (124):
- HLA-DPA1 (major histocompatibility complex, class II, DP alpha 1)
- HLA-DPB1 (major histocompatibility complex, class II, DP beta 1)
- HLA-DQB2 (major histocompatibility complex, class II, DQ beta 2)
- ITPA (inosine triphosphatase)
- HPR (haptoglobin-related protein)
- GGT1 (gamma-glutamyltransferase 1)
- SH2B3 (SH2B adaptor protein 3)
- KIF1B (kinesin family member 1B)
- BTNL2 (butyrophilin like 2)
- C2 (complement C2)
- LY6G5B (lymphocyte antigen 6 family member G5B)
- BAG6 (BAG cochaperone 6)
- PRRC2A (proline rich coiled-coil 2A)
- NELFE (negative elongation factor complex member E)
- GPANK1 (G-patch domain and ankyrin repeats 1)
- LY6G6F (lymphocyte antigen 6 family member G6F)
- LY6G6C (lymphocyte antigen 6 family member G6C)
- AGPAT1 (1-acylglycerol-3-phosphate O-acyltransferase 1)
- RNF5 (ring finger protein 5)
- TCF19 (transcription factor 19)
- PNPLA3 (patatin like domain 3, 1-acylglycerol-3-phosphate O-acyltransferase)
- UBE2L3 (ubiquitin conjugating enzyme E2 L3)
- GP1BA (glycoprotein Ib platelet subunit alpha)
- TNXB (tenascin XB)
- SLC44A4 (solute carrier family 44 member 4)
- EHMT2 (euchromatic histone lysine methyltransferase 2)
- THPO (thrombopoietin)
- TSBP1 (testis expressed basic protein 1)
- NOTCH4 (notch receptor 4)
- IFNL3 (interferon lambda 3)
- HLA-DQA2 (major histocompatibility complex, class II, DQ alpha 2)
- MERTK (MER proto-oncogene, tyrosine kinase)
- HLA-DPB2 (major histocompatibility complex, class II, DP beta 2 (pseudogene))
- HLA-C (major histocompatibility complex, class I, C)
- GCKR (glucokinase regulator)
- ALDH2 (aldehyde dehydrogenase 2 family member)
- BRAP (BRCA1 associated protein)
- MICA (MHC class I polypeptide-related sequence A)
- RNF7 (ring finger protein 7)
- DDRGK1 (DDRGK domain containing 1)
- GRIN2A (glutamate ionotropic receptor NMDA type subunit 2A)
- HSD17B8 (hydroxysteroid 17-beta dehydrogenase 8)
- GPSM3 (G protein signaling modulator 3)
- ITPR3 (inositol 1,4,5-trisphosphate receptor type 3)
- GLT8D2 (glycosyltransferase 8 domain containing 2)
- RING1 (ring finger protein 1)
- GABRG3 (gamma-aminobutyric acid type A receptor subunit gamma3)
- ERG (ETS transcription factor ERG)
- RBFOX1 (RNA binding fox-1 homolog 1)
- YDJC (YdjC chitooligosaccharide deacetylase homolog)
- SCTR (secretin receptor)
- HLA-DQB1 (major histocompatibility complex, class II, DQ beta 1)
- ATP2C2 (ATPase secretory pathway Ca2+ transporting 2)
- MIR3135B (microRNA 3135b)
- TMEM108 (transmembrane protein 108)
- DLGAP1 (DLG associated protein 1)
- PBX2 (PBX homeobox 2)
- CCHCR1 (coiled-coil alpha-helical rod protein 1)
- DDR1 (discoidin domain receptor tyrosine kinase 1)
- COL4A1 (collagen type IV alpha 1 chain)
- SKIC2 (SKI2 subunit of superkiller complex)
- MYO15A (myosin XVA)
- HLA-DRA (major histocompatibility complex, class II, DR alpha)
- SFTA2 (surfactant associated 2)
- GTF2H4 (general transcription factor IIH subunit 4)
- NUP205 (nucleoporin 205)
- FHIT (fragile histidine triad diadenosine triphosphatase)
- PYGL (glycogen phosphorylase L)
- TAP2 (transporter 2, ATP binding cassette subfamily B member)
- DEPDC5 (DEP domain containing 5, GATOR1 subcomplex subunit)
- NALF1 (NALCN channel auxiliary factor 1)
- LOC643542
- STK26 (serine/threonine kinase 26)
- FRMD7 (FERM domain containing 7)
- EFCAB14 (EF-hand calcium binding domain 14)
- KCNB1 (potassium voltage-gated channel subfamily B member 1)
- SLC22A3 (solute carrier family 22 member 3)
- ACOT9 (acyl-CoA thioesterase 9)
- SNX29 (sorting nexin 29)
- EFHC2 (EF-hand domain containing 2)
- EXOC1 (exocyst complex component 1)
- DNASE2B (deoxyribonuclease 2 beta)
- AK9 (adenylate kinase 9)
- HSF2 (heat shock transcription factor 2)
- DMD (dystrophin)
- CWH43 (cell wall biogenesis 43 C-terminal homolog)
- KLF5 (KLF transcription factor 5)
- CDH13 (cadherin 13)
- ABTB2 (ankyrin repeat and BTB domain containing 2)
- ARHGAP15 (Rho GTPase activating protein 15)
- HS3ST3A1 (heparan sulfate-glucosamine 3-sulfotransferase 3A1)
- DROSHA (drosha ribonuclease III)
- TANC1 (tetratricopeptide repeat, ankyrin repeat and coiled-coil containing 1)
- IKZF2 (IKAROS family zinc finger 2)
- OPCML (opioid binding protein/cell adhesion molecule like)
- GRIP1 (glutamate receptor interacting protein 1)
- ASIC2 (acid sensing ion channel subunit 2)
- SUGCT (succinyl-CoA:glutarate-CoA transferase)
- SLC1A3 (solute carrier family 1 member 3)
- FMN1 (formin 1)
- HIRA (histone cell cycle regulator)
- LGALS13 (galectin 13)
- SEMA5A (semaphorin 5A)
- SLC19A3 (solute carrier family 19 member 3)
- CLTCL1 (clathrin heavy chain like 1)
- ITGA1 (integrin subunit alpha 1)
- NR3C2 (nuclear receptor subfamily 3 group C member 2)
- MECOM (MDS1 and EVI1 complex locus)
- ACVR1 (activin A receptor type 1)
- COL19A1 (collagen type XIX alpha 1 chain)
- SKIL (SKI like proto-oncogene)
- LOC100505938
- NTRK2 (neurotrophic receptor tyrosine kinase 2)
- GIGYF1 (GRB10 interacting GYF protein 1)
- LRP1B (LDL receptor related protein 1B)
- MAN2B2 (mannosidase alpha class 2B member 2)
- GALNTL5 (polypeptide N-acetylgalactosaminyltransferase like 5)
- MACF1 (microtubule actin crosslinking factor 1)
- CNTNAP2 (contactin associated protein 2)
- ZNF697 (zinc finger protein 697)
- MTCL1 (microtubule crosslinking factor 1)
- PLCG2 (phospholipase C gamma 2)
- CACNB2 (calcium voltage-gated channel auxiliary subunit beta 2)
- PEPD (peptidase D)
